# P8

Organism: Caenorhabditis elegans
Source: WormBase anatomy annotations

The eighth (count from anterior-most) of twelve postembryonic blast cells for ventral cord motorneurons, ventral hypodermis, vulva, male preanal ganglion; ventral hypodermis in L1.

Genes expressed here (36):
- apr-1 (Adenomatous polyposis coli protein;Adenomatous polyposis coli protein-related protein 1): WBPaper00003991
- ceh-20 (Homeobox protein ceh-20): WBPaper00025016
- cul-2 (Cullin-2): WBPaper00003829
- cye-1 (G1/S-specific cyclin-E): WBPaper00005708
- daf-12 (Nuclear hormone receptor HR3;Nuclear hormone receptor family member daf-12): WBPaper00004181
- daf-3 (Smad protein daf-3): WBPaper00002915
- dpy-19 (C-mannosyltransferase dpy-19): WBPaper00004437
- dpy-7 (Cuticle collagen dpy-7): WBPaper00002736
- egl-18 (Putative transcription factor egl-18): WBPaper00006429
- elt-3 (Transcription factor elt-3): WBPaper00003515
- ets-4 (Transcription factor ets-4): WBPaper00004512
- flp-5 (GAKFIRF-amide): uncertain, WBPaper00024197
- hbl-1 (C2H2-type domain-containing protein;Hunchback-like protein): WBPaper00003392; WBPaper00005909
- hlh-3 (Helix-loop-helix protein 3): WBPaper00031977
- let-502 (Rho-associated protein kinase let-502): WBPaper00003517
- let-70 (Ubiquitin-conjugating enzyme E2 2): WBPaper00002501
- lin-14 (Protein lin-14): WBPaper00001137
- lin-39 (Homeobox protein lin-39): WBPaper00027035; WBPaper00027690
- lpr-1 (Lipocalin domain-containing protein;Lipocln_cytosolic_FA-bd_dom domain-containing protein): WBPaper00032973
- mab-5 (Homeobox protein mab-5): WBPaper00001798 | uncertain, WBPaper00001639
- mig-15 (Serine/threonine-protein kinase mig-15): uncertain, WBPaper00032247
- nhr-25 (Nuclear hormone receptor family member nhr-25): WBPaper00004124
- nhr-40 (Nuclear hormone receptor family member nhr-40): WBPaper00028428
- pal-1 (Homeobox protein pal-1): uncertain, WBPaper00004499
- pax-3 (Paired box protein 3 homolog): WBPaper00049356
- plx-1 (Sema domain-containing protein): WBPaper00005257
- pry-1 (Axin-like protein pry-1): WBPaper00005278
- psa-3 (Transcriptional coregulator psa-3): WBPaper00027741
- qua-1 (Protein qua-1): WBPaper00027129
- ref-2 (Zinc finger transcription factor ref-2): WBPaper00005355; WBPaper00029055; WBPaper00042262 | uncertain, WBPaper00033076
- unc-40 (Netrin receptor unc-40): WBPaper00002571
- unc-6 (Netrin unc-6): WBPaper00002378; WBPaper00036072
- unc-73 (CRAL-TRIO domain-containing protein;DH domain-containing protein;Rho guanine nucleotide exchange factor 26;Triple functional domain protein): WBPaper00003027; WBPaper00026785
- unc-83 (KASH domain-containing protein;Nuclear migration protein unc-83): WBPaper00005053
- vab-15 (Homeobox protein vab-15): WBPaper00004685
- wrt-8 (Warthog protein 8 N-product): WBPaper00003717

Identifier: WBbt:0006777
Parent terms: is a ventral cord blast cell
